Organism: Homo sapiens
Source: Enrichr library Rare Diseases GeneRIF ARCHS4 Predictions
Set type: genes associated with a disease
Resource: https://www.ncbi.nlm.nih.gov/gene/about-generif

Genes (200):
ZNF865, ULK1, SMARCD1, PRRC2B, GSE1, SMPD4, ZNF316, MDC1, PPP6R1, DHX38, TNPO2, EEF2, EP300, ZSWIM8, GTPBP1, MYBBP1A, UBR4, MED15, CLUH, WIZ, SF3A2, ILF3, TRIM28, SYMPK, NELFB,
INTS1, MAML1, UPF1, SIN3B, DDX17, CSNK1G2, EIF3B, GCN1, PI4KA, KDM5C, MTA1, CIZ1, PHRF1, SUPT5H, HK1, EIF4G1, WNK1, AP3D1, DENND4B, LONP1, U2AF2, ZNF598, POM121C, ACIN1, ARFGAP1,
PKD1P1, FBXL19, MLLT1, HIRA, KMT2B, ZMIZ2, SYNGAP1, PTBP1, SEC16A, DNM2, LARP1, REPIN1, SUPT6H, TMEM63B, BAZ2A, MTOR, CAPN15, HNRNPL, ATXN7L3, NUMA1, ATN1, SETD1B, PRPF8, MED12, PCNX3,
DOT1L, BRD2, GTF3C1, CCAR2, HUWE1, CPSF1, ANKRD52, BTBD2, ZNF777, TMEM259, CIC, FUS, STRN4, RP11-958N24.1, TCF20, SCRIB, FBRSL1, SRRM2, DDX39B, CNOT1, SRRT, PIEZO1, ZNF592, SKI, MCM3AP,
SCAF1, NCOR2, WASH5P, RUSF1, PPP1R12C, BAG6, DCAF15, SBF1, NDOR1, NEURL4, PPIL2, PTPN23, LMNB1, KDM3B, PBX2, LENG8, PRR12, SETD1A, ATXN2L, KHSRP, CNOT3, CPSF7, POLR2A, ARHGEF2, VARS1,
NACC1, SMG5, DIDO1, SF1, GAK, MAN2C1, CHD4, BLTP2, TOP3B, RP11-1212A22.1, GANAB, REXO1, PHF19, MAPK8IP3, CARM1, ERF, KDM2A, USP19, HNRNPA3, FBRS, HTT, MAZ, MOGS, ADAMTSL4, SRCAP,
UBTF, RAVER1, SEPTIN9, SNRNP200, HCFC1, CHERP, CMTR1, NUP153, DVL3, EP400, POM121, TRAPPC10, SLC4A2, TRRAP, TNRC18, INCENP, RCC2, ZC3H7B, PLCG1, RAI1, CABIN1, MINK1, CLASRP, AKAP8L, TAF1C,
SMG7, TAOK2, TRAF7, SREBF2, GATAD2A, ANAPC2, TAF15, DGCR2, PKD1P6, XAB2, INPPL1, PRPF19, POLRMT, SNRNP70, NUP210, POLE, HNRNPUL1, NOP9, CAD, RNF40, RHOT2, ABL1, AKT1, PRRC2A, LDB1

Gene set: Conotruncal anomaly face syndrome
